Organism: Homo sapiens
Source: ChEA3 tissue library, cervix
Content: genes co-expressed with the factor in samples of this tissue

Co-expressed genes (300):
CH507-236L23.2, CH507-338C24.2, SRXN1, TOX, PCSK1N, MAP7D2, UCHL1, PNMA8A, RAB39B, CTNNA3, SPMIP2, GLDC, HSP90AA1, USP44, UBC, KIF5A, CA8, PPM1E, GRID2, SYT3, RGS4, RP11-404K5.1, NUDT11, NUFIP1, PALM3,
RP11-673C5.1, SNCB, EFNB3, TP53TG3C, MGARP, ZPLD1, SOX8, NPPC, NARS1, TP53TG3F, PHF13, REEP2, OTOL1, NALF2, HBQ1, RP11-364B14.3, KAAG1, ENTREP2, AC133551.1, RP11-436H11.1, KCNH2, TMEM179, RNASEH1P1, C2orf72, CAMKV,
MAGEA4, KLHDC8A, NF1P8, CBLN1, ZNF280A, AC243734.1, NF1P10, TUBB2B, DCDC2, HMGB3P18, GATA4, RP11-510P12.1, HSPA8, BEND4, AC092013.1, CUX2, HMX1, KIF1A, MKNK2P1, RP11-178C3.8, CACNG7, WASF3, LIN28B, SNX3, KISS1R,
NR5A2, ZSCAN1, RP11-191H23.1, SEMA3D, RNF128, RP5-961K14.1, NLRP4, SOX2, NID1, OR8A1, CARD18, GABRD, DASS-161H22.6, MED15P8, MRPS36P5, MYOZ2, SMIM17, AKIRIN1, GJA3, TBC1D3P1, MMRN1, PNMA6A, RP11-129H15.1, TUBB4A, RP5-1033K19.2,
ZNF849P, CLUHP4, ZNF287, TP53TG3GP, FECH, HMOX1, KCTD17, HOXD1, TMEM88, RP11-536C10.17, CUL3, COL11A1, MARCKSL1, TDRP, SAE1, KIF5C, CCT7P2, TP53TG3B, TINAG, TMEM183AP1, GS1-600G8.4, TATDN2P3, MAGEA10, GJA1, HES6,
MRPL9P1, HCRTR2, RP1-186E20.1, XXBAC-BPG32J3.22, PRRT4, DEFB134, SUMO1P1, PRR36, GPC4, OLIG2, C2orf69P1, CCNY, NKAIN1P1, SLC8A2, SEMA3E, CNN2, ZNF705D, IGHV2OR16-5, SYN1, RP11-261B23.1, GPC3, CACNA2D2, DNAJB1, RP11-15H7.2, PIANP,
C1orf115, CYP1D1P, DNAJA1, LRRC53, PPP1R1A, RP11-47A17.2, SCG2, RP11-432M8.17, NEIL2, DRD5P2, NKX2-5, ZNF711, HSPA1B, NMBR, GAP43, CDRT15P10, NKAIN1, HAUS1, TUBB3, SP3P, CCDC63, CIB2, IGLON5, CH17-13I23.1, ISYNA1,
RP11-165D20.1, ARB2A, GNAT3, FKBP1B, ZNF705CP, CBX1, CRMP1, BRSK1, AC104073.1, LHFPL6, CYP26A1, CNGA4, DUX4L19, LRRTM1, SPRY1, CRYM, CES5AP1, HDAC2, TRIM48, ADGRG6, MAGEC1, ZNF705G, GNAQP1, LLNLR-285B5.1, CLIC4P3,
MEIOB, ELOCP18, MLLT10P2, STMN1, ACTG1P22, UBTD2, PCDH20, HABP4, RP11-81H14.4, VTA1, SMARCA1, UBE2E3, RP11-763B22.7, CCNJ, ZSCAN26, LDHBP3, ATXN3L, UBE2F, TGIF2LX, USPL1, ZFHX4, KASH5, NMS, CRK, FBXO11,
FAM43B, PAQR3, HMGN4, HSPH1, ZNF30, NUCLEOLIN, PAX2, AC136612.1, CMTM8, DIRAS1, CLUHP5, ANKRD34B, PSMD12, MAGEA2, KHDRBS1, SLIT2, FOXG1, POM121L2, BARX2, FANCF, SOSTDC1, KHDRBS3, ARHGAP20, MIS18A, RSPH14,
PEX7, SMAD9, VPS37D, ZNF582, TCF15, HTATSF1, RPE65, TRIML1, MYOM2, DPP3P2, SGCG, PPP2CB, CT476828.21, CT476828.5, NAT14, SCAMP5, PARP1P2, DCTD, C19orf18, MLLT10P1, SOX5, OTX2, RAP1B, FBLL1, NEK11,
SCGB3A2, METAP2, USP7, ADH5, RNASEH1P2, NAP1L2, DSCR4, FIG4, OPRL1, FAM90A7, MAP2, YTHDF2, NR2E1, ZC4H2, SLC32A1, MOCS2, SLC25A5P7, ERBB4, RP11-404K5.2, FGF20, HTR6, LRRC3B, RP11-746M1.2, SNCA, NF1P7

Transcription factor: ZFP69B (ZFP69 zinc finger protein B)
